Organism: Homo sapiens
Source: miEAA, NPInter mature

microRNAs (5):
hsa-miR-519d-3p, hsa-miR-1224-3p, hsa-miR-501-3p, hsa-miR-502-5p, hsa-miR-526b-3p

microRNA set: RP11-506M13.3
